SJRH30
Homo sapiens, Harmonizome dataset CCLE Cell Line Gene Mutation Profiles

disease: rhabdomyosarcoma (muscle primary) (Cell Line Ontology, CLO_0009030)

Set type: cell line
Association: gene-cell line associations by mutation of gene in cell line
Measurement: gene mutation by hybrid capture sequencing

Genes (84):
AAK1 ADAM28 AKAP12 AKAP6 AKAP9 ALPK2 ASPH ATP13A5 BICRA BMP4 CACNA1F CD44 CDK11B CHD1 CILK1 CLTCL1 CXCL12 DACH1 DCLK2 DDR2 DGKB EPHA7 ETV1 FGFR3 FLI1
FN1 GRIA3 GUCY2C HECW1 HERC2 HIF1A ILK IRS2 ITIH6 ITPR2 JAK1 KLK7 LAMP1 LRP1 MAML2 MAML3 MAP2K5 MAP2K6 MAP3K14 MAPK14 MECOM MINK1 MYH10 MYO3B NCAM1
NCOA1 NEK3 NFIA NR1H2 NTRK2 PAWR PAX3 PGR PIK3C2G PPARD PRKDC RAPGEF2 RARA RECQL4 ROBO1 RPS6KL1 SLC6A8 SMURF2 STK25 STK31 SULF1 TEC TLK1 TMEM123 TNN
TP53 TP63 TRIM24 TRPM7 TRPS1 TTBK1 TTN UBR5 VEGFC
